Organism: Rattus norvegicus
Source: Rat Genome Database, Mammalian Phenotype annotations

Genes whose perturbation gives this phenotype (1):
- Cryba1 (crystallin, beta A1): PMID:15721615

Phenotype: decreased retina apoptosis
decrease in the number of cells in the retina undergoing programmed cell death
Identifier: MP:0030006
Synonyms: decreased retinal apoptosis; reduced retina apoptosis; reduced retinal apoptosis
Parent terms: is a decreased apoptosis; is a abnormal retina apoptosis
